Organism: Sus scrofa
Source: Gene Ontology annotations
Aspect: biological process
Evidence codes: IBA biological aspect of ancestor; IEA electronic annotation

Genes annotated directly (2):
- BCO1 (beta-carotene oxygenase 1): involved in, IBA; IEA
- BCO2 (beta-carotene oxygenase 2): involved in, IBA; IEA

GO term: carotene catabolic process
The chemical reactions and pathways resulting in the breakdown of carotenes, hydrocarbon carotenoids.
Identifier: GO:0016121
Synonyms: carotene breakdown; carotene catabolism; carotene degradation
Parent terms: is a carotene metabolic process; is a terpene catabolic process
